Sickle cell anemia
Homo sapiens, Enrichr library Rare Diseases AutoRIF ARCHS4 Predictions

Set type: genes associated with a disease
Resource: https://amp.pharm.mssm.edu/geneshot/

Genes (200):
GRN, SLC43A2, RIPK1, USF2, GPR84, STAT6, GRINA, PLAUR, LAMP1, FTH1, TMEM63B, ISY1-RAB43, PLEKHO2, RILP, NFKB2, CD4, ELF4, PLEKHO1, IL1RN, IRAK2, SPI1, SIRPA, PLXND1, CREG1, TCIRG1,
ACP5, IL10RA, CH507-9B2.1, RHOG, SLC43A3, TRAF1, EHBP1L1, ADORA2A, MMP9, SIGLEC9, RXRA, PFKFB3, TNFRSF14, TOM1, FERMT3, C1QC, CTSA, PNPLA6, GAA, CXCL16, PSAP, SLC15A3, C3AR1, TGFB1, AMPD3,
TNFAIP2, SLC66A2, MMP19, SBNO2, SQOR, DNM2, NFKB1, MYO9B, TYROBP, RAB5C, RAB7B, RNF19B, PTPN1, NAPA, CTSZ, ANXA11, RNASE1, MAP2K3, TNFRSF1A, FCGRT, MAPKAPK2, FTL, MAP3K11, SLAMF7, CTSH,
TICAM1, LILRB5, HELZ2, LGMN, ARHGAP31, CD14, TPCN1, SDF4, SPSB1, LAPTM5, BCL3, OSGIN1, TMBIM1, AP5Z1, CCRL2, GRAMD1A, EHD1, SRC, PARP10, STAT5A, RAB35, PML, FLVCR2, NUCB1, IL27,
TLN1, ARAP1, SOCS3, CTSD, TBC1D2B, FOLR2, ACP2, AP5B1, ZC3H12A, LILRB1, METRNL, MVP, NIPAL4, CCR5, PIK3R5, NFKBIE, HCK, ABCD1, ARHGEF2, TRIM25, MAN2B1, LILRB2, GAK, VASP, NR1H3,
PIM3, INSIG1, RELB, STAB1, UNC93B1, CSF1R, DPP7, ARHGEF11, SOD2, GNAI2, IFNGR2, CYBA, WDR81, FOSL2, IRF5, CCR1, PARP12, TYMP, LILRB4, PILRA, ARSA, NINJ1, CD40, CYP27A1, MSC,
OGFR, CD68, CTSB, CHMP4B, PIK3AP1, ACSL1, ICAM1, CD163, SLC2A6, RAPGEF1, CD274, CTDSP1, SIGLEC1, TNIP1, MOB3C, NPL, CLCN7, DRAM1, IFI30, TMEM127, PLEKHM2, DOT1L, ARHGEF10L, ELL, KLF13,
OSCAR, LRP10, PPP1R18, ATF5, SPHK1, CHST11, ENG, STX11, IER3, FURIN, TPP1, STK40, TLR2, PRKCD, C2, FBRS, STXBP2, DHX58, EMILIN2, EFHD2, CEBPB, C1QA, MGAT1, LGALS9, TNFRSF1B
